dobutamine
Homo sapiens, Harmonizome dataset Guide to Pharmacology Chemical Ligands of Receptors

A catecholamine that is 4-(3-aminobutyl)phenol in which one of the hydrogens attached to the nitrogen is substituted by a 2-(3,4-dihydroxyphenyl)ethyl group. A beta1-adrenergic receptor agonist that has cardiac stimulant action without evoking vasoconstriction or tachycardia, it is used as the hydrochloride to increase the contractility of the heart in the management of acute heart failure. (Chemical Entities of Biological Interest Ontology, CHEBI_4670)

Link: http://www.guidetopharmacology.org/GRAC/LigandDisplayForward?ligandId=535
Set type: ligand (chemical)
Association: receptor-ligand (chemical) associations by expert curation
Measurement: association by literature curation

Genes (2):
- ADRB1 (adrenoceptor beta 1)
- ADRB2 (adrenoceptor beta 2)
